Gene set: Decreased Brain Size MP:0000774
Species: Mus musculus
Database: Enrichr library MGI Mammalian Phenotype Level 4 2024
Set type: genes associated with a phenotype
Resource: http://www.informatics.jax.org/

Genes (165):
Gnptab Nde1 Tubg1 Tcf20 Trp53 Dnajc30 Arx Mplkip Atxn7 Lhcgr Npc1 Wls Dagla Cep55 Drd1 Lamc1 Disc1 Kif5c Atp6v0a1 Camsap1 Fbxo45 Bhlhe22 Tle3 Dync1h1 Kidins220
Cdk13 Zfp423 Cul3 Adcy3 Id3 Asns Esr2 Akt3 Arhgef2 Pdcd6ip Mcoln1 Gnb1 Smpd1 Lmnb2 Kif1b Ncam1 Katnb1 Ncald Mapk8ip3 Pbx1 MIR199A2 Igf2bp1 Arhgap33 Pcm1 Atr
Sox11 Id4 Ptprs Trim71 Patz1 Top2b Marcksl1 Lrrc4b Scn1a Zfp521 Otp Phgdh Pex2 Pdpk1 Rnf112 Ankfy1 Zfp24 Nlgn3 Nipbl Slc9a6 Chsy1 Itpr1 Vcl Atf2 Ranbp1
Dst Fmo5 Trappc9 Dusp8 Fgfr2 Dhcr7 Grhl2 Wasf1 Pthlh Arfgef1 Cav1 Htt Grik5 TAAR3P Prkab1 Matcap1 Pnkp Aifm1 Ppp1r9b Dyrk1a Rtn4rl2 Lmx1a Itsn1 Ccdc88a Lmnb1
Magoh Chd7 Bloc1s2 Ubqln4 Gpt2 Shh Egfr Thap1 Clcn3 Gcm2 Gpc1 Kif14 Otc Kif6 Syngap1 Myt1l Chmp1a Kat6b Camsap3 Eif4h Hap1 Nr2e1 Rere Ube3b Tnfrsf11b
Zic2 Ptpn9 Ahi1 Ptpn6 Ppard Zbtb16 Clp1 Serping1 Foxp2 Pdzd8 Msi2 Otx1 Eif4e2 Pcnt Pogz Ppt1 Rb1 Svbp Mapk6 Tbr1 Htra2 Nav1 Sema3a Frs2 Aatk
Sox4 Wdr62 Bdnf Aspm Cd36 Sbf1 Camsap2 Mecp2 Cdk5rap2 Marcks Mcph1 Sptb MIR124-1HG Wbp11 MIR124-1
